# TIGD3 (tigger transposable element derived 3)

Organism: Homo sapiens
Source: ChEA3 tissue library, lung
Content: genes co-expressed with the factor in samples of this tissue

Co-expressed genes (300):
PAQR4, TUBB2B, SEPTIN3, TMEM121B, CBX2, ZBTB12, FEN1, HMGB2, LMNB1, RAC3, TFDP1, B4GALNT4, MARCKSL1, NRTN, SPINDOC, CDCA5, MAZ, LRRC45, NUP210, GIT1, CDH24, HCN3, DPYSL5, RTN4R, MCM2,
CDK5R2, NXPH4, PODXL2, GPRIN1, MCM7, HIRA, ASF1B, KCNH2, MEN1, FITM1, STMN3, PRR36, EFNA3, HOXC9, CCDC92B, CHAF1A, BRSK2, RTN3, RBM38, PIMREG, CDKN2C, E2F1, HOXC10, GMEB2, SOWAHA,
TMEM201, CAMK2N2, ZNF48, GPR27, ACTL6B, PARP1, TMEM198, KMT5C, ADGRB2, UBE2QL1, ARHGEF19, CDK5R1, HOXC4, LSM14B, DHRS13, HDAC2, HES6, CADM4, OGDHL, KIF1A, NUP62, RECQL4, PXMP2, SEMA6C, KLHDC3,
AC018641.7, FBXO41, INA, SHISA8, CDH22, TUBB, TRIM28, TIMELESS, HMX2, UNG, RMI2, CRMP1, POLD1, ANKRD13B, DUS1L, HNRNPA0, CCR3, TMEM86B, CSNK1G2, ZWINT, CENPV, HMX3, FOXO6, HOXA10, FBXL16,
HNRNPF, SAMD1, MPP2, ASPNAT, UCK1, POU4F3, RNPS1, SEPHS1, FOXM1, CHERP, NCAM1, NCAPH2, PATZ1, PDZD4, RCC2, RALY, MEX3A, SGTA, CELSR3, SAPCD2, KRT8P29, CBX1, KIF22, TCF19, YTHDF1,
DYNC2I2, GTSE1, PPM1G, GNAS, LRRC14B, ESPL1, GRM2, PRAME, EHMT2, YRDC, STIP1, SMARCB1, TMEM179, ADGRL1, MAPK8IP2, ZNF768, SSRP1, ILF3, MACROH2A2, CCHCR1, BRSK1, TEDC2, PTOV1, MAGEF1, KCNH3,
ANP32A, RCOR2, LIG1, TAF6L, SCAMP5, CDK2, SART1, ARHGAP33, DBNDD1, LMNB2, COL11A2, RNF187, ZMYND19, DHRS11, FRAT2, FAM222A, ESPN, MYBL2, TMEM81, MTA2, STMN1, RP11-834C11.12, ECI1, CEP131, SCRIB,
ZDHHC18, MCM3, ATAD3A, EPOP, PTBP1, PHF13, CFAP144P2, TMUB1, RP4-669L17.8, ESRRA, KIFC1, STRN4, TCF3, RP11-11A9.1, RAB39A, HNRNPUL2-BSCL2, FREY1, SPAG5, CBX8, COL9A3, PANX2, H2AX, PIDD1, CYP2D7, B3GAT3,
TMEM106C, APLP1, RRM1, CTXN1, POU2AF2, PRCC, SLC25A10, SNRNP200, MCM6, MARK2, UTS2R, MYT1, MAPK8IP1, HEPACAM2, ALYREF, KCNC1, SMG7, XKR7, SAE1, FBXO5, OLIG1, NYAP1, FBL, XRCC6, IGSF21,
FOXD4L1, METTL13, NHLH1, DGKZ, CDC45, MACROD1, KCNJ4, RP11-274B21.4, AZGP1P1, GPC2, PCNA, PPP5C, SH3GL2, HOXA9, CCAR2, XPO6, HNRNPA1, INCENP, GDF1, FMC1-LUC7L2, KIF18B, H1-10, PAK6, HOXD13, GSK3A,
PYGO2, PAF1, RIMS3, WNK2, DHX9, CDC25A, BUB1B, HOXC11, TMEM74, SNRPA, NONO, PRPF19, SRRT, REPIN1, DNAJC6, TMEM151B, KHDRBS1, SLBP, SF3B4, MRGBP, CHRNB2, DLGAP3, SCRT2, SH2B2, SBK1,
GPS1, ADORA1, VCX, H3-3A, PPM1E, RUMY4, PRC1, TMEM183A, CERS6, HTATSF1, PGP, TAF4, HMGN2, HPCA, ZBED4, CTB-50L17.10, RABL6, C2CD4C, NEMP1, HDHD5, NFKBIL1, TMEM52, FANCI, MCM4, CDT1
